# HOXB1 human tf ARCHS4 coexpression

Organism: Homo sapiens
Source: Enrichr library ARCHS4 TFs Coexp
Set type: genes whose expression correlates most with the named gene across public RNA-seq samples
Resource: http://amp.pharm.mssm.edu/archs4

Genes (299):
AC012512.1, ACAT2, ADAMTS20, AF196972.3, AFG3L1P, AGTRAP, AIMP2, ALG1L1P, ANAPC11, APEX1, APLNR, APMAP, ARHGAP28, ARHGEF39, AURKA, AURKAIP1, B9D1, BARD1, BTBD17, BUB3, C10orf105, C5orf47, CACYBP, CCDC137, CCDC160,
CCDC87, CCNA2, CCNB2, CCT7, CD320, CDC123, CDC20, CDCA3, CDK2AP1, CENPH, CENPV, CHMP6, CLCN5, CLDN6, CLEC10A, CNPY2, COPE, COQ8B, CRABP1, CRABP2, CTD-2206G10.2, CYREN, DCAKD, DDOST, DENND1A,
DNAJC19P6, DNAJC8, DYNC2I2, E2F1, EEF1E1, EEF1E1-BLOC1S5, EIF4A3, EIF5A, ELL2P1, EPDR1, EPHX3, ERCC8, EXOSC4, EXOSC5, FAM162B, FAM86JP, FBXO5, FGF10, FLAD1, FOXRED1, FREM2, FZD2, G3BP1, G6PC3, GALNS,
GALP, GBX2, GDF3, GEMIN8P4, GINS2, GMNN, GPN3, GPR20, GREB1L, HACL2, HAND1, HAUS7, HES3, HMCN2, HNRNPH2, HOXA1, HOXA2, HOXB2, HOXB3, HPDL, HS6ST2, IFT70A, IGDCC3, IGF2BP1, IGFBP2,
INSRR, KANK4, KB-1205A7.1, KCNJ5-AS1, KLHDC9, KPNA2, KYAT3, LEFTY2, LGI1, LRP2, LRRN1, LSM4, LUZP6, LYPLA2P1, M1AP, MACROH2A2, MAD2L1, MDK, MEST, METTL8P1, MFAP2, MID1, MKS1, MLH1, MORF4L1P5,
MPDZ, MPST, MRPL38, MRPS11, MRPS18A, MRPS26, MSX2, MT-CYB, MT-ND4L, MTCO3P9, MTG1, MUC4, MYCL, MYDGF, NCAPG, NDNF, NDUFS2, NDUFS8, NHP2, NONO, NR6A1, NRTN, NUBP2, NUDC, NUDT11,
NUDT15, OGG1, PCDH18, PCDHGC4, PDHB, PDIA3, PDIA6, PEBP1, PELO, PFN1P10, PHB1, PIGW, PIMREG, PIR, PKMP1, PKMP2, PLK1, PMPCA, POLR2E, PPP2CA, PPT2, PRMT6, PRR13P2, PRTG, PSMA4,
PSMA7, PSMB1, PSMB3, PSMB5, PSMB6, PSMC1P1, PSMC1P8, PSMC2, PSMC3, PSMC3IP, PSMC4, PSMD1, PSMD10, PSMD11, PSMD12, PSMD14, PSMD2, QTRT1, RAB34, RAD51, RALY, RAN, RARB, RFC2, RP1-153P14.3,
RP1-96H9.5, RP11-1212A22.1, RP11-133N21.7, RP11-174O3.1, RP11-23F23.3, RP11-240B13.2, RP11-263K4.1, RP11-303G3.6, RP11-350D17.3, RP11-381E24.1, RP11-392E22.5, RP11-460E7.8, RP11-490D19.8, RP11-56B16.2, RP11-730A19.9, RP11-763B22.7, RP11-80H5.5, RP11-83M16.4, RP13-444K19.1, RP3-452M16.1, RP4-559A3.7, RPA2, RPL18A, RPL7AP64, RPP40,
RPS7P6, RSPO4, RTCB, SACK1D, SALL4, SCAMP3, SDF2, SDK2, SET, SETP12, SFRP2, SHISA5, SINHCAF, SIVA1, SLC33A2, SLC35A4, SLC39A1, SLC5A6, SMIM10L1, SNRNP40, SNRPE, SPATA22, SPATC1L, SPSB4, SSC4D,
ST6GALNAC3, STYK1, SUMO1, TAF9B, TBCB, TBL3, TBP, TCN2, TECR, THPO, TIGD6, TIMM22, TIMM23, TIMP4, TMED11P, TMEM160, TMEM177, TMEM88, TMEM97, TOMM5, TPGS2, TPM3P1, TSPAN6, TTC23L, TUBG1,
UBE2C, UBE2HP1, UCHL1, UGT3A2, UNG, UQCRC1, USP10, USP11, VCP, VPS25, VPS33A, VSIG10L, WHRN, WLS, WNT8A, YWHAE, ZDHHC13, ZIC3, ZNF112, ZNF287, ZNF423, ZNF511, ZNF574, ZWINT
